# ibudilast

Organism: Homo sapiens
Source: DSigDB
Evidence: PubChem bioassay activity

Targets (4):
- CYP1A2 (cytochrome P450 family 1 subfamily A member 2)
- PDE4B (phosphodiesterase 4B)
- CYP3A4 (cytochrome P450 family 3 subfamily A member 4): Potency 7.9433 uM
- CYP2D6 (cytochrome P450 family 2 subfamily D member 6 (gene/pseudogene)): Potency 0.0398 uM
